Disease: blepharophimosis-intellectual disability syndrome/genitopatellar overlap syndrome
Species: Homo sapiens
Database: GenCC gene-disease validity submissions
Identifier: MONDO:0035707

Genes (1):
- KAT6B (lysine acetyltransferase 6B): supportive (autosomal dominant, Orphanet) PMID:26370006 PMID:32424177
